Organism: Homo sapiens
Source: Enrichr library Virus-Host PPI P-HIPSTer 2020
Set type: human proteins that interact, or are predicted to interact, with a virus or viral protein
Resource: http://phipster.org/

Genes (56):
ABCA1, ABCA10, ABCA12, ABCA2, ABCA3, ABCA5, ABCA6, ABCA7, ABCA8, ABCA9, ABCB1, ABCB11, ABCB4, ABCC1, ABCC10, ABCC11, ABCC12, ABCC2, ABCC3, ABCC5, ABCC6, ABCC8, ABCC9, ABCE1, ABCG2,
ABCG4, ABCG5, ABCG8, ATM, BAG3, BRCA1, CFTR, CSNK2A1, ESR1, FN1, GRB2, OPA1, RAD23B, SFN, SRC, STAT1, STAT3, TAP1, TAP2, TERF1, TERF2, TK1, TRIB3, UBC, VCP,
YWHAB, YWHAE, YWHAG, YWHAH, YWHAQ, YWHAZ

Gene list: Human adenovirus 18 IVa2 protein (gene: IVa2)
